hypertrophic pyloric stenosis
Homo sapiens, Alliance of Genome Resources disease annotations

A pyloric stenosis characterized by the enlargement of the muscle surrounding the pylorus, causing severe projectile non-bilious vomiting.

Identifier: DOID:12638
Synonyms: congenital hypertrophic pyloric stenosis; congenital or infantile stricture of pylorus; MIM:PS179010
Parent terms: is a pyloric stenosis
Evidence codes: IEA electronic annotation

Associated genes (1):
- NOS1 (nitric oxide synthase 1): implicated via orthology, IEA based on Nos1 (Mmu)
